# ZNF77 (zinc finger protein 77)

Organism: Homo sapiens
Source: ChEA3 tissue library, skin
Content: genes co-expressed with the factor in samples of this tissue

Co-expressed genes (300):
RP11-445O16.2, PGAM3P, OR2H2, TPTE2P3, RPS24P1, SRIP3, CNN2P11, PRDX2P1, AC004941.5, EVX2, RPS11P1, RP11-368J22.2, OR7E129P, GLULP6, AC009237.2, UMPS, AKR1B1P2, UBQLNL, RP11-438N5.4, RP11-449L13.2, CPSF4L, RP11-322A17.1, RPL36AP45, CTC-459F4.6, RP11-447G11.1,
AC016724.6, RP11-618P13.1, SEPTIN7P4, BRD7P1, VDAC2P3, COX5BP2, MRPS31P5, ST13P15, TRPT1, RP11-362F19.2, BTF3P11, AC004129.7, RPL29P2, RBMX2P2, RPL12P31, RP11-729L2.2, TOMM5, UQCRHP2, RP11-343C2.9, RP11-552O4.2, FAM181B, HOXA6, HSD17B2, TAS2R31, BIRC8,
RPL23AP86, AC093166.1, POGLUT1, RPS7P10, RPS23P2, MRPL2P1, CTD-2027I19.2, PRSS36, TAF1B, EEF1A1P3, SUB1P3, RPL36AP41, RP11-589F5.4, ZSCAN5A, UBE2L2, RP11-142C4.4, NPHP3-ACAD11, IMPDH1P6, AC007679.1, PRORY, KARS1P2, RP11-452D2.2, RP11-677M14.6, SUCLG1, MRPS11P1,
EFCAB8, DEFB109A, RP11-18B16.1, CELA3A, LDHC, RP11-382D8.5, NPBWR2, RP1-172H20.4, RNF11P2, ZNF2, RP11-977G19.10, MRPS16P2, GRIK4, BTBD10P1, GOLGA6B, RP11-435I10.4, RP11-758G22.2, RP11-162A12.3, KRT18P17, RP11-18B3.3, RP11-419N10.5, OTOS, RP11-136C24.3, RP11-632K20.6, RPH3A,
HNRNPA1P9, COX6CP3, RP11-86K22.1, GPR32P1, C6orf52, PABPC1P6, AC092638.2, TSEN2P1, PISD, SEPTIN7P5, RP3-406A7.1, SGF29, ZNF438, TKTL2, PDCL3, DPF1, CIB3, TYW1B, EEF1GP3, MC3R, EEF1B2P4, GRPEL2P3, OR56A4, TOMM40L, AC114755.3,
AL049758.2, CACNG2, PEX12, ANKRD60, KRABD1, POM121L10P, GPR152, KCNK10, TUBA5P, YBX1P6, CCDC12, HNRNPKP1, LL22NC03-84E4.13, RP1-292L20.2, C20orf173, KRT18P16, OR10C1, PRPF40B, RP11-567B20.2, REG3G, CTC-369M3.1, UMOD, IL31, TTI2, ASB10,
CELA1, RPS26P47, CTC-359D24.3, TSPY11P, OR2A12, REG1A, GP9, NANOS2, ANXA10, TSPY8, ITIH1, XXBAC-BPG32J3.22, AP000721.4, SIGLEC28P, LL22NC03-23C6.15, FEM1AP4, RPS29P26, CH507-9B2.2, RP1-202I21.3, RP11-146P2.1, RP11-432M8.21, RP11-432M8.4, ABHD17AP8, MRPS14, SLC25A20P1,
PPOX, SIGLECL1, AC006335.6, SAP18, RP11-393N21.1, RP1-298M8.1, ARAFP1, C7orf33, FGF21, PTCHD4, HBBP1, RP11-399L7.3, MTCO1P52, FKBP4P8, REG3A, RP11-627K11.5, RP11-775E10.1, RP5-1014O16.1, CEACAM20, RP11-81A1.8, RP11-1379J22.7, MTCO2P32, MARK2P14, RP5-1014O16.9, SPAG11A,
TSPY13P, RP11-131M6.3, RBMY2XP, TRPC6P1, CLUHP1, TSPY1, ENPP7P9, MTCO1P30, AC016696.1, CICP24, RP11-8L8.1, CTD-2358C21.2, COX6B1P2, UBQLN1P1, RP4-630C24.1, CTA-369K23.1, PROP1, KLF2P3, OR5G1P, REG4, RP11-88L20.1, IGHD3-16, RP11-232A1.2, SALL1P1, RP5-1025A1.2,
OR6P1, AP005242.1, IGHV1OR16-1, RP11-412B14.2, YBX1P5, WFDC9, RP11-529A4.12, TNP2, OPN1LW, OR4A13P, VENTXP7, RPS12P10, AC005626.3, RP11-598O8.1, SBK3, MED27, OR10D5P, CAPNS1P1, RP11-688D15.2, AC079325.6, RP11-747H12.1, RP11-45H22.1, RP11-613M5.1, RP11-632K21.6, RP11-812E19.12,
SLC29A4P2, RP11-597A11.3, OR52H1, CTB-60E11.11, IGKV2D-14, OR1P1, OR8I1P, RP11-386M24.5, RP1-13D10.2, OR5T2, CD177P1, RTP1, FOXI2, RP11-472G23.3, AF146191.8, RP11-441G8.1, TBATA, OR2T7, OR2M5, RPL6P5, DUX4L52, CICP8, GPR139, OR6Y1, MEP1AP4,
ATP5F1AP4, KRT18P9, RP11-294C11.7, RP11-548K12.5, FANCD2P2, RP11-1315F8.2, OR5AP2, AP000889.1, AC097463.1, PGBD4P1, ZNF847P, TRPC7, CTC-422A18.1, PRR23D2, OR8D4, AC017028.1, USP17L10, MRPS31P1, NPAP1P7, PRR23D1, PABPC1P8, RNF216P1, DNAH10OS, RP11-438O11.1, IGHV3-76
